Disease: papillary carcinoma
Species: Danio rerio
Database: Alliance of Genome Resources disease annotations
Description: A carcinoma that is derives from epithelial cells with finger like projections.
Identifier: DOID:3113
Synonyms: papillary carcinomas
Parent terms: is a carcinoma; is a squamous cell neoplasm
Child terms with annotated genes: papillary renal cell carcinoma (4)
Evidence codes: IEA electronic annotation

Associated genes (3):
- vegfc (vascular endothelial growth factor c): marker via orthology, IEA based on VEGFC (Hsa)
- kiss1ra (KISS1 receptor a): marker via orthology, IEA based on KISS1R (Hsa)
- kiss1rb (KISS1 receptor b): marker via orthology, IEA based on KISS1R (Hsa)

Further genes annotated to more specific terms (4):
met, myca, mycb, prcc
